Organism: Homo sapiens
Source: miEAA, miRWalk GO mature

microRNAs (7):
hsa-miR-31-5p hsa-miR-96-5p hsa-miR-324-5p hsa-miR-15a-5p hsa-miR-16-5p hsa-miR-30a-5p hsa-miR-155-5p

microRNA set: GO0032389 mutlalpha complex
